GO term: regulation of transcription by RNA polymerase II
Species: Nakaseomyces glabratus CBS 138
Database: Gene Ontology annotations
Description: Any process that modulates the frequency, rate or extent of transcription mediated by RNA polymerase II.
Identifier: GO:0006357
Synonyms: regulation of transcription from Pol II promoter; regulation of transcription from RNA polymerase II promoter
Parent terms: is a regulation of DNA-templated transcription
Regulates: regulates transcription by RNA polymerase II
Child terms with annotated genes: negative regulation of transcription by RNA polymerase II (20); positive regulation of transcription by RNA polymerase II (27); regulation of transcription initiation by RNA polymerase II (3); regulation of ribosomal protein gene transcription by RNA polymerase II (2)
Aspect: biological process
Evidence codes: IEA electronic annotation; IMP mutant phenotype

Genes annotated directly (3):
- PDR1 (drug-responsive transcription factor PDR1): acts upstream of or within, IMP PMID:21131438
- SKN7 (kinase-regulated stress-responsive transcription factor SKN7): acts upstream of or within, IMP PMID:19693686
- THI3 (branched-chain-2-oxoacid decarboxylase THI3): acts upstream of or within, IMP PMID:37285346

Genes annotated directly: acts upstream of or within, IEA (32):
CAGL0D03828g, CAGL0K03531g, CAGL0G07865g, CAGL0G04389g, STH1, CAGL0E01551g, CAGL0I05742g, CAGL0J09548g, CAGL0M05247g, GCN5, CAGL0M06875g, CAGL0D01012g, CAGL0M09515g, RGR1, CAGL0L03157g, CAGL0D05368g, SRB8, CAGL0H09350g, CAGL0J10472g, CAGL0D04136g, CAGL0I08261g, CAGL0K05115g, CAGL0L04620g, CAGL0D02992g, GAT1,
MED1, PGD1, GAL11A, CAGL0A01408g, CAGL0I08525g, CAGL0H04697g, GAL11B

Further genes annotated to more specific terms (41):
- AP1
- CAGL0A01914g
- CAGL0B04037g
- CAGL0C00759g
- CAGL0C01419g
- CAGL0C02893g
- CAGL0D02002g
- CAGL0D03168g
- CAGL0D05478g
- CAGL0F04741g
- CAGL0F05621g
- CAGL0F06039g
- CAGL0G01782g
- CAGL0G09020g
- CAGL0H03751g
- CAGL0H10318g
- CAGL0I05390g
- CAGL0I06985g
- CAGL0I08195g
- CAGL0I09504g
- CAGL0J04400g
- CAGL0J11638g
- CAGL0K02343g
- CAGL0L12650g
- CAGL0M11286g
- CKA2 (casein kinase 2 catalytic subunit CKA2)
- CKB2 (casein kinase 2 regulatory subunit CKB2)
- GLN3 (nitrogen-responsive transcriptional regulator GLN3)
- MCM1 (MCM1)
- PDC2 (Pdc2p)
- RPN4 (stress-regulated transcription factor RPN4)
- RTT106 (Rtt106p)
- SET1 (histone methyltransferase SET1)
- SNF1 (AMP-activated serine/threonine-protein kinase catalytic subunit SNF1)
- SNF2 (SWI/SNF catalytic subunit SNF2)
- STB5 (Stb5p)
- TOG1
- TSA1 (thioredoxin peroxidase TSA1)
- TUP11
- UPC2A
- YPK2 (putative protein kinase YPK2)
